CTCF cortical plate mm9
Mus musculus, Enrichr library ENCODE TF ChIP-seq 2015

Set type: target genes near binding peaks of a transcription factor in ChIP experiments
Resource: http://genome.ucsc.edu/ENCODE/downloads.html

Genes (2000):
Tor2a, Noc3l, E230016M11Rik, Elovl1, Rhot1, Amacr, Slc37a2, Lims2, Apoo, Dcxr, Gm5126, Mast1, 1700028E10Rik, Tmem220, Tctn3, Ints15, Mgarp, Usp51, Prpf38b, Frg1, Map3k5, Crnde, D630041G03Rik, Gna14, Vwa8,
Myo5b, Cuedc1, Efcab6, Mdp1, LHFP, Pard3, Ankrd46, 6530411M01Rik, Dapk1, Rab24, Cryz, Sox11, Necap1, Echdc2, Slc4a8, Ankrd68, Tmem200a, Kif17, Pde8b, Ankrd6, Tcaf2, 2010204K13Rik, 9330182O14Rik, Crls1, Nkain4,
Nfkb2, 1700069L16Rik, Dusp12, Plec, Cfap43, Bcl2l1, Sh3glb1, Wdr37, Ndufa6, Twsg1, Bcap31, Ppif, Cst6, Cyba, Slc12a9, Ap1ar, Hcrtr1, Irak2, Asb6, Brwd3, Spmip4, Paip2, Kcnj6, Sncb, Tirap,
Arl2, Ppm1f, Nkain3, Zbtb7c, Cep120, Gm14169, Ttc21b, Nhej1, Trio, Rfc2, Zfp746, Sox15, Lsm11, B230217O12Rik, Tmod4, Slitrk6, Rnf144a, Tbc1d4, Rsf1, Rasgrp1, Yif1a, Oxct1, AA387883, Igsf9, Dhfr,
Rps5, Arpc3, Prmt3, Pop7, Ccna2, Lrrc7, Ndufa3, Fam222a, Slc35e4, Tamm41, Ube2o, Flt3l, Sema3g, Miip, Gpr160, Radil, Fam135b, Cul4a, Poglut3, Atp8b5, Sstr4, Stoml1, Pou2af3, 9530091C08Rik, Mir484,
Gnpda1, Gtpbp4, Rin1, Gata3un, Csk, Lhfpl7, Mtmr6, Rsad1, Arhgap39, Ago1, Ddx47, Prep, Slc37a1, Pxylp1, Nol9, Sorl1, Prdx1, Plcb3, Sgce, 4930432J09Rik, Trex1, Ankrd44, Cfap299, Tinf2, Aars2,
Ildr2, Zfp593, Tfcp2l1, 1700110K17Rik, Tlr6, Slc35f1, Alox12e, Mir101a, Disp3, 4833412C05Rik, Zfp90, Cutc, Dnase1l3, Timp2, Hmcn1, Synj2, 1810034E14Rik, Cerox1, Rad51d, 1700025N23Rik, Nkd2, Exd1, Baz2a, Rhoc, Gtsf1l,
Rex1bd, Cfap46, 1600014C10Rik, Kif26a, 1700020M21Rik, Ppp1r9b, Hoxc5, Mfsd8, Arf6, Slc12a5, Gins4, Anks1, Gm13283, Amigo3, Gm9920, Irak1, Dctn1, Acot9, Tap2, AV051173, Dph7, Cul5, 2810442N19Rik, Plpp6, Mbd1,
Pprc1, Prkag2, Aldh16a1, Api5, Nrg3, Ccdc85a, Ndufc1, Sik1, Idh3g, Xdh, Scn3a, 4833439L19Rik, Bola2, Rpl36a, Mgat4c, Gorasp2, Abca14, Tango6, Gin1, Slc1a4, Armcx5, Slc35b1, Pex7, Fam241b, Col23a1,
1700009C05Rik, Spr, Pex5l, Il7, Chrm4, Erfe, Gm13031, Steap1, Rplp0, Ptp4a2, Dusp1, Fhip2a, Pou2f1, Gabpb2, Apba2, Bmyc, Timcc, Gng2, Hic1, Shroom1, Epha1, Vipr1, 2610028E06Rik, Bysl, Shisa2,
Tmem191, Gpr37l1, 2310069G16Rik, Plekhg5, Haus4, Mir449c, Ndufv2, Ndufaf4, Ppp5c, Ap4e1, Stimate, Smtnl2, Ppox, Ccdc177, Tmppe, Npff, Msantd1, Ppdpf, Mapk3, Mir3065, Gemin4, Gm20754, Sybu, Rmp24, Snhg15,
Dctpp1, Pdzd9, Myc, E330013P04Rik, Scap, Mrps12, Rai1, Cox11, Ndufb7, Ctsa, Sirt7, C030006K11Rik, Tor1aip1, Tbc1d9b, Cdh22, Cdk6, Rab32, Pts, Vta1, Brd7, Ccdc90b, Pcdha4b, Pabpc4, Or10c1, Sco2,
Gm13286, Fads2, Pdxdc1, Ppp1r8, BC030867, Rabggta, Zdhhc18, Anp32b, Dhx16, Dnajc22, Fsbp, Aqr, Hoxa10, Rasl11a, Rnf216, Ankrd2, Polr2j, A230108P19Rik, Zfta, Pear1, Rtn4r, Aldh5a1, Fgf7, Gm12070, Ehd3,
Smyd3, Tmem134, N4bp2, Foxo6, E130018N17Rik, Tert, Fntb, Tbx3, P3h2, Rragb, Cachd1, Rpl36, Abhd14b, Polm, Erlin2, Pparg, Slc9a4, Slc30a5, Get1, Kctd6, Mrps2, Dip2b, Polr2h, Tmem106c, Edar,
Ntng2, Spns1, Plpp5, Itpa, Tmem82, Btc, Snx16, Mrpl33, Hoxa5, Phkg1, Gm11627, Lyrm9, Rdh14, Dact2, Kif20b, Vamp5, Clu, Miso1, Cebpd, Rnf43, Lrp2bp, AA987161, Pmm1, Slc36a1, Zfp637,
1700016P04Rik, Abhd18, Fbxo6, Sat1, H2bc26, Cep85, Adra1b, Ddx20, Mir2137, Coro2a, Tox4, Mtnr1a, Dennd10, Rtl9, Tspan1, Letmd1, Gfm1, Tfap2a, Adora2a, Zfp747, Got1l1, Ctcf, Tigd2, Spata6l, Stag2,
Akap19, Ahrr, Cyp1a1, Tonsl, Ift38, Tsen54, Cacnb3, Pisd-ps1, Ppt2, Myo19, Ramp1, Kptn, Myo1d, Matcap2, B3galt6, Vps35l, Fbxo32, 1700010I14Rik, Vldlr, Nop10, Pbld2, Smarcd1, Ddo, 2410124H12Rik, Abcd4, Atp5mc2,
Ncbp3, Cntfr, Polr3e, Neu1, H3f3b, Got2, Casp2, Cpne4, Cblc, Alyref2, Wwox, Mmp17, Tafa5, Mmp14, S100a6, Cyb561d1, Lsg1, Zfc3h1, Tjp2, 2310001H17Rik, Lpcat3, Trappc3, Slco3a1, Dnajc11, Palm,
Ccbe1, Adra2b, Ttc19, Sack1d, Sf3b2, Plcl2, Pcp4, Dnah7b, MIR1965, Midn, Elapor2, Vps36, Prss57, Dgkz, Atp6v1d, Acss2, Med4, Bdh2, Mroh1, Zbtb33, Defb36, Rcan2, Snord99, Rgs9, Ap5s1,
Ccnc, Mcph1, Gys1, Rmnd5b, Pcdhga12, Stk4, Bola3, Ylpm1, Xtbd1, Agfg1, Nceh1, Tnfaip8l2, Pagr1a, Olfml2a, Mtus2, Elf4, Atp6v1g2, Rae1, Mir338, Aldh1a2, Rpp30, Rusc2, 9530082P21Rik, Cbx2, Catsper4,
Dop1a, Col27a1, Scgb1c1, Bscl2, Fam171a1, Kcnk15, A830018L16Rik, Fam53b, Znrf1, Slc25a1, Fgfr2, Prss41, Klhdc9, Epdr1, Yipf6, Eef1e1, Cdk5r1, Gm13277, Lacc1, Parm1, Ipo9, Kdm1a, Epb41l4b, Clpb, 1600029I14Rik,
Grpr, Gm2109, Prr13, Rfx2, Smim15, Uchl5, Ccdc88c, Cdc123, Sap25, Cbr3, Ptprv, M6pr, Kdm3b, Fam161a, Nrg2, Vps4a, Spock1, Xrcc5, Mgat5b, Tmem147, Pcdhga9, Scaf8, Cenps, Ush1g, Rnpepl1,
Tgfa, C1qa, Fam187b, Syt7, Fbxo7, Antxr1, Pcdhb12, Fbln7, Ralgapb, Igsf11, Rgs6, Inpp5e, Ptpre, AK010878, Abcb8, Snx11, Sik3, Ctsh, Smim45, Clec2d, Kctd11, RAB1, Pcdhgb1, Ctbp1, Pld5,
Rpl38, Ndufs2, Mafa, Ascl4, Pcdhgb7, Meltf, Mir686, Megf10, Eid2b, Psmc4, Dlgap4, Mycl, Tab1, Cxxc1, Kcnf1, Cd55, C1s1, Trappc5, Apba1, BC004004, C1rl, 2810403D21Rik, Pfn4, Timm22, Aox3,
Atg16l1, Pipox, Pcid2, St6galnac5, Elmo1, Elfn1, D430036J16Rik, Gpr135, Celf5, Pfkl, Zfp786, Pik3c2b, Sgpl1, Zbtb45, Bcl7c, Pcdhga11, Cmtm6, Pcdhga5, Them6, Fbxo47, Coxfa4l3, Pisd-ps3, Trib3, Celf1, 6820431F20Rik,
Myh11, Etv1, Kif23, 9330175M20Rik, Eogt, Cab39, Il6, Homer3, Exog, Adam32, Bbc3, Scarb2, 4930465K10Rik, Ythdc2, Khk, Slitrk5, Slc39a13, Tmem201, Bud13, 1700016L04Rik, Relt, A730043L09Rik, T2, Nkpd1, Tsfm,
Tram1, Diaph1, Mapk1ip1l, 2610005L07Rik, Trrap, Prss32, Ube2ql1, Ndufaf6, Zfp809, Map7, Mettl24, Cdk3, Liat1, Pkdrej, Tedc1, Sell, Coil, Akap17b, Trim30d, Farp1, Gda, Gm5476, Zfp64, Mthfd1l, Prima1,
Fgd6, Ghr, Cr1l, Snhg7, Tiparp, Prpf18, Gm11541, Smim8, Nipsnap2, Adcy5, 2310015A10Rik, Sec24b, Trav3-3, Tmem51os1, Hdac10, Tspan13, Arf5, Zbtb41, Rprm, Ciao3, Nkiras2, Mettl21a, Dock3, Gnptab, C1qbp,
Eif3f, Atl1, Rabif, Snhg16, Scai, Tnfrsf21, Diras2, Pop5, Tmem74b, Rrs1, Endov, Necap2, Pafah1b3, Mir5130, Grin3a, Hs3st1, Zfp560, Ago2, Rpl10a, Rasal1, Nell2, Eif5b, Alpk1, Fimp1, Mir5122,
Zbtb39, Ift46, Nme1, Rab12, Rps4l, Lmo1, Fgf15, Alcam, Ankrd39, 9930014A18Rik, Magee2, Ciz1, Ndufb10, Nfkbia, Itga4, Pcdha12, Tmem126a, Fam3a, Map3k20, 1700047G03Rik, Dpp8, Ints14, A330048O09Rik, Ccdc6, Pcdhga10,
Ifit2, Axin2, Chd9, Atg101, Epb41l4aos, Rufy4, Cdkn2b, Edn1, Ccdc138, Asb4, Mir145a, Csnk1g1, Ctc1, Zfp85os, B130024G19Rik, Kifc5b, DUSP13, Lpcat4, Sorcs2, Pcdhb4, Smc3, Esr1, Wnt1, Ust, Sbk2,
Arrb2, Pla2g4e, Tpt1, Thap2, Gm15772, Hoxd3os1, Lix1, Rpl13a, Ydjc, Tmem44, H2ac25, Dennd6b, Mir148b, Pcdhb2, Rnf207, Gpx8, Hbq1a, Gm3230, Klf5, Flvcr2, Zfp219, Foxs1, Rrp1, Asnsd1, C1rb,
Slc25a22, Aif1l, Zfp729a, Flii, Ccdc124, Pex1, Mir759, Pomk, Rab2b, Zfp639, Snapc5, Rrp9, Rnf139, Plcb1, Myl6, Zfp398, Trim34a, Grk5, Bpifb1, Aup1, Clstn2, Tcerg1, Drc8, Gm10825, Scaf11,
Zbtb34, Zfp704, Sphkap, Ptms, Rab27a, Echdc1, Golgb1, Katnbl1, Snapin, Fmc1, Marveld3, Pdrg1, Mus81, BC048507, Islr2, Rapgef3, Tor1b, Trim46, Mia2, Itga9, Spata3, Ikbkg, 2310069B03Rik, Mien1, Gdpd1,
4930503O07Rik, Dcc, Sct, Arhgef28, Grin2b, C330018D20Rik, Map4k5, Vegfc, Egr1, Meis3, BC125332, Ca2, P4ha3, 4930481A15Rik, Trim65, Ppef2, Gm2762, 3110040N11Rik, Ror1, Rora, Plxna4, Copg1, Npdc1, Mir130a, Hbegf, Sdf4,
Gmfg, Rsph6a, Otud3, Ruvbl2, Tesmin, Naa20, Cdk5rap3, Megf8, Tmem11, Klf6, Sfn, Dst, AW146154, Zfp341, Srp9, 4930511A02Rik, Cryba2, Tbx3os2, Tph2, Ifih1, Zswim7, Kifap3, Parl, Cnn3, Map2k7,
Klhl24, Cox15, St6galnac3, Pinx1, Smpdl3b, Garem1, Has3, Nob1, Zfp764, Fndc10, Ankrd13d, Abca2, Tacc1, Sdf2l1, A630001G21Rik, Slc9a1, Ngdn, Suds3, Atf7ip, Mrps33, Nsmce4a, 1700007F19Rik, Hebp2, Slc35d2, Cd200,
Slx1b, Atpsckmt, Ppp1ca, Mettl25, Alox12, Pigw, Oma1, Mir718, Cnnm4, Ttpal, Mad2l2, Uqcc2, 2410004B18Rik, Unc45a, Sgsm1, Dtd1, BC026585, Abhd11os, Lsm4, Rhov, Srgap1, Pcdha6, 1700028I16Rik, Zcchc4, Ovca2,
Mterf1b, Asf1b, Gm15408, Tomm22, Kcnh4, Ocel1, Pde5a, Ppfibp2, Nus1, Gm7457, Hoga1, Med11, Scarna2, 1700113H08Rik, Bend6, Denr, Fam3c, Plk2, Cideb, Cdc73, Wdr38, Itga10, C230035I16Rik, Nudt8, Cemip2,
Mrpl38, Ube3d, Sys1, Tfeb, Zfp773, Rnf214, Vcf2, Rrm2, Ccdc83, Dnmt3a, Pcbp2, F3, Zfp568, Ppp2cb, Pkm, Ccdc121, Fam133b, Ubr7, Stk40, Lactb2, Adamtsl5, Kif1b, Ctnna2, Tent5b, Hapln2,
Stx3, Hoxc10, Rfc3, Ptpn7, Gab1, Gm15910, Cacna1i, Ptpn12, Fxr2, STXBP3A, Nop14, Jrk, Prxl2c, Sh3gl1, Pcdhb14, Grik4, Pcnt, Apbb2, Wdr41, Naprt, F730043M19Rik, Rpl32, Trpc4ap, Rpp21, Rasgef1c,
Nomo1, Ppa2, Bspry, Rpl5, Nlrx1, BC024582, Cdh24, Wnt7a, Saal1, Ercc4, Atp6v0d1, Rasl2-9, Apol7a, Atxn3, Tmem65, Pcdhga7, Ocrl, Acaa1b, Ddx41, Pcdha10, Usp9x, Lrrtm4, C2cd4b, Vmn2r29, Slc48a1,
Cmya5, Snai1, Ptpru, Cenatac, Rbm15b, Pcdhgb6, B4galnt1, Pafah2, Vegfa, Dtwd2, Man2b2, Fitm2, Kcnj11, Snhg26, Poc1a, Atmin, Pkd1l3, Armc5, Piezo1, B3gnt3, Ints7, ORF61, Tmem170, Drc2, Pxdc1,
Matn2, Ccdc142, Chrna7, Pigc, Btbd6, Ptpn20, Trpc4, Psmd1, Cntrl, Cdc42bpg, Mmgt2, Wrap53, Zcwpw1, Rnasel, Cdk17, Msrb2, Accs, Zfp51, Snx33, Dnah7a, Il20ra, Ppip5k2, Slc33a2, Mob3b, Dcaf12l1,
Stxbp4, 2900005J15Rik, Def8, Chd1l, Uqcc5, Atp1a1, Ino80d, Pdlim7, Myo1h, Mios, Eeig2, Rpp14, Col6a2, Coro1c, Cox14, Dll3, Zdhhc1, Asap2, Mapt, Mettl25b, Erc2, Elovl2, Rdh10, Drd1, Pcdhgb5,
Exosc6, Amdhd1, Abcc5, Polr1f, Rps6ka1, Adamts8, Psmd6, Sulf2, Gnl3l, Nol11, Phldb1, Dpysl3, Top3b, Gm20753, Pstk, 1700051A21Rik, Pcdhb3, Becn1, Dpp6, Lrrtm3, Serpinb9, Taf1c, Vps37d, AU023762, Pdgfrl,
Ing5, Rab13, Spef2, Aamdc, Extl3, Zc3h7a, Samd4, Usp2, Mif4gd, Stim1, Chp1, Meaf6, Mnd1, Mapk1ip1, Rbis, Macroh2a2, BC065397, Dusp7, Iffo1, Pold1, Bambi, Thumpd2, 1700037C18Rik, Rhoq, Ccdc59,
Mapk9, Rps3a1, Lmbrd1, Zzz3, Cdk20, Setd7, Nr2c1, Secisbp2, Rraga, Clcn4, Rnf215, Ripor1, Atp5me, Tchp, Ehd2, Nudt1, Rgs20, Fads6, Thumpd1, Cnih1, Tcam1, 1700034H15Rik, Tgfb3, Elob, Tmem242,
Cntnap3, Rab4b, Kdelr1, Fam151b, Gatb, Lmtk2, Ap1m1, Gigyf1, Cemip, Tox, Dnmbp, Bak1, Prkaa1, Nedd4l, Rpl27, Fuz, Sufu, Calhm5, P3h3, Gstm6, Itga8, Arsb, Thap11, Wbscr25, Phrf1,
Defb21, Cog2, Prelid1, Gabra2, Snrpd1, Lamc3, 3200001D21Rik, Zfp521, Gcc1, Zfp638, Acot2, Serpinb6b, Fuca1, Sema5b, St6gal1, Mir187, Snord110, Runx2, Cr2, Decr2, Med23, Ralgds, Psmc3ip, Necab2, Snhg11,
Sh3kbp1, Otud1, Yars2, Rint1, Coasy, Afap1l2, Atp7a, Tgm2, Robo1, Lrrc71, Aldh7a1, Peak1, Igfbp7, Rexo1, Parp16, Ap1g2, Gabarapl1, Rps15, D5Ertd605e, Gclm, Grk4, Nup210, Zfp949, Nol7, Psmd11,
Tnk2os, Gm2011, Snx18, Pla2g1b, Zfp948, Ddias, Zfp280b, Mroh5, Mfhas1, Setd2, Qser1, Tnfaip3, N4bp2l2, Snora17, Epb41l4a, Dtl, Zfp804b, Slc26a6, Esco1, Tsc22d3, Ptpn2, Kcng2, Crocc, Adra2a, Cdipt,
Tyw3, Zfp54, Wdr18, Nat8f4, Gpr26, Scara5, Myrf, Hs1bp3, Sh3bp5, Comtd1, Apex2, Ltbp2, Capn1, Rnf141, Prss50, Pknox2, Stmp1, Cfap68, Mc5r, Taf15, Ltbp1, Snai2, Kctd12, Rwdd3, Gm16897,
App, Slc13a5, Vstm5, Hook2, Tekt5, Snora44, Cnep1r1, Wif1, Zfp697, Fbxo34, Uggt2, Klhdc3, Fh1, Slc25a45, Gm18409, Rpl7l1, Crtac1, Sdk1, Erich2, Pepf, Abr, Scand1, Pir, Nt5c, H6pd,
Sertad4b, Bcas1os2, Ddx24, Pik3r5, Capn2, Prkag3, Mrm2, B230217C12Rik, Vezt, Abcb4, Mlst8, Bsg, Enc1, Plekhg4, Tubb2a, Ackr3, Mrpl11, Slc47a2, Zfp113, Mterf1a, Nr1h3, Tbc1d21, AW495222, Scnn1g, Cpe,
Pnp2, B3glct, 4930405A21Rik, Nae1, Ryr2, Mrpl17, Rubcnl, Ccdc110, Glipr2, Mettl2, R3hcc1, Gja4, Mir3086, Rbm48, B9d1, Ehd1, Tex48, Capn5, Traf6, Psip1, Adra1d, D030056L22Rik, Ly6k, Hcn1, 1700022H16Rik,
Elavl4, Rapgef1, Shcbp1, Gm3336, Med12l, Tmcc3, B4galt6, CK137956, Pik3ip1, Bcl9l, Trim2, Ppp1r14a, Cyp2j9, Nckap1, Dtx4, Mei4, Mrm1, LOC100861615, Lyzl4, Eif2s3x, Nemp2, Gng8, Adpgk, Ahcyl1, Uqcrc1,
4632415L05Rik, Amph, Rpl11, Map2k1, Ppp2r2a, Bmp1, Hmg20b, Firre, 4933412E12Rik, Ttyh1, Alpl, Hnrnpdl, Cebpa, Plpp2, Pds5a, Dync1li2, Rtbdn, 1700016H13Rik, Ttc34, Ttc5, Tll1, Slc5a6, Pld2, Cxcr4, Entpd6,
Lrrc49, Pcsk7, Rtca, Olfml3, Slain2, Ndufaf3, Sh3glb2, Catip, Tshr, Pmpcb, Hook3, Glipr1l1, CML3, Nrxn2, Cadm1, Gabra5, Or52n4, Ccr10, Polr3a, Creb3l1, Pgam5, Rcc1, Pgap2, Phlpp1, Dhrs4,
Psmc6, Mcidas, Slc35b2, Usp47, G630025P09Rik, Mtf1, Cds2, Mapk14, Foxd2, Hmgn5, Mthfd2, Rhou, Mis18bp1, Pcdhgb4, Zfp462, Sars2, Trpm3, Phldb2, Col5a1, Barx2, Dnlz, Gm17762, Gtf2h2, Hsd3b7, Mrps14,
Exosc8, Fchsd2, Ap5b1, Trpm5, Plxnc1, Tpgs1, Aaas, Cfap100, Upf3a, Gnas, Slc25a37, Sox8, Calca, Upk2, Cmtm3, Ajm1, Pgghg, Cbl, Tmem232, Hmgcs2, Haspin, Hbq1b, Dusp23, Fmnl3, Spice1,
Xylb, Fra10ac1, Nckipsd, Galnt4, Mir1893, Ccdc126, Zng1, Mcm3ap, Slc7a7, Glra1, Nppc, Atp5mj, Zfp710, Hif1an, Tmem141, Fbxo42, Ly6g5b, Prrc2c, Ep400, Mir1199, Snora16a, 1700072B07Rik, Mtres1, Commd1, Lrrc59,
Rnf150, Zfp319, Amz2, Adamts17, Gm13003, Ccdc102a, Camta2, Cxcl1, Dhrs13, Madcam1, Tmed3, Zfp65, Rbm43, Ppp4r3b, Man2c1, Zfp41, Ets2, D330050G23Rik, Caskin2, Kansl1, Parp3, Myof, Aurkaip1, Alkbh7, Scg2,
Iqgap2, Hoxb5, Eif2s1, Cebpb, Dbil5, Utp25, Sfr1, Mrps23, B230208H11Rik, Nle1, Wfdc10, Tpcn2, Faap100, Rab3ip, Dhx8, Fpgs, Ripor3, Trpc3, Met, Ptgfr, Nxnl2, 1110038B12Rik, Nhlrc1, Zc3h14, Pcdhgb8,
Uchl3, Mfsd6l, Aire, Bace2, Mthfd2l, Oacyl, Scpep1, Cercam, Gm10584, Tnr, Acot11, Btf3, Hs6st2, AA388235, Arl8b, Nol4, Ect2l, Zfp777, Bms1, Syn3, Psg16, Rffl, Hddc3, C1ql3, Gstm1,
4931440P22Rik, Rps17, Fdxacb1, Foxd2os, Zfp282, Socs1, Ywhag, Trip4, Utp3, Ints1, Ro60, Ablim3, Pgcka1, Tal2, Paxbp1, Lrrc75a, Ccdc122, Il1rapl1, Mrpl39, Pcdh15, Il27ra, Wdr81, Limk2, Mrap2, Lama1,
Rbpjl, AI413582, Rpgr, Cldn1, Adgrb3, Adnp, Npy1r, Nudt17, Pcdhgc3, Mgst3, Spag6, Top1mt, Fads1, Wdr70, Gpr37, Ubqln4, Cfl2, Efcc1, Bambi-ps1, Msl3l2, Htr3b, Pink1, 0610039K10Rik, Pisd-ps2, Rpl26,
Zfp677, Zfp2, Smim12, Fam199x, Paqr8, Ndufab1, Ybey, Krtcap2, Pds5b, A730008H23Rik, Whamm, Nudt5, Dnpep, Arl5c, Rspo2, Foxj1, Per2, Map3k15, Rasd1, Camk1d, Armcx1, Rab29, Bclaf3, Gm20604, Nabp2,
Edaradd, Snord52, Ino80dos, Peg13, Faf2, Ntrk1, Lrig2, Chst11, Tmem62, Abcg1, Gas2l1, 4930546K05Rik, Bbs10, Mrpl34, Nsfl1c, Spart, Vps18, Haus7, Rnd3, Ppfia3, Narf, Boll, Actn2, Uaca, Flnb,
Pcnx1, 2310001K24Rik, Cfap276, Hunk, C8a, Nek3, Grk2, Sez6l, Hcn3, Cgnl1, Msh3, Zc3h15, Sesn3, Mc1r, Mlf2, Hs3st5, H2-T24, Inpp1, 2310030G06Rik, Rnf8, Gm16702, Mllt1, Isg20l2, Lamc1, Sfxn3,
Aip, Glt6d2, Rassf3, Traf5, Eif3g, Tex261, Det1, Mrpl23, Pcdhga2, Dagla, Peg12, Pde4a, Cacybp, Tmem51, Vwa5b2, Gsto2, Kifc1, Kcnh1, Wdfy2, Ptprr, Pcdhga3, Usb1, Spns2, Rev1, Fam98b,
Nifk, Gimap8, 2900060B14Rik, Kctd18, Ermp1, Pcdhb17, Timm21, Ssr4, Ube2d2a, Eif2ak1, Rbm45, Spag1, Klhl11, Pcdha4, Polr2c, Sema3d, Kcnk13, Dapk2, Rab10os, Tppp3, Chst7, Ptprm, Mipep, 1700030A11Rik, Slc25a38,
Spg7, Tpd52l1, Dnajc12, Stag1, Nsg2, Tomm5, Dbnl, Scrn2, 1110002L01Rik, Arhgap42, Gosr1, Cnksr1, Tafa3, Serinc3, Slc60a2-ps2, Dnm1, Ess2, Sgcz, Lig4, Snx19, Rdh11, Rars1, Gpsm2, Adsl, Ark2n,
2210417A02Rik, Adck5, Aadat, Adar, Alg5, Idua, Nbn, Alkbh2, Syngr1, Ppard, Asl, Galnt14, Zfp595, Rps26, Ggct, Cnnm3, Sh3pxd2a, Mtcl2, Apoo-ps, Utp6, Amotl2, Cpsf1, 4933427E11Rik, Snora61, Sema3f,
Insyn2a, Med20, Frs3, G530011O06Rik, Pxn, Rufy2, Trmu, Nek7, Psmb5, Abca3, Ndufv1, Synm, Cabyr, Rgcc, P3h4, Glb1, Csgalnact1, Fbxl22, Smim1, Hjurp, Nck1, Pigo, Itga3, Adprhl1, Gli2,
C1ra, Ephb1, C87436, Carmil1, Nit2, Sdad1, Brpf3, Tesk1, Ythdf2, Zfp212, Man2a2, Tmem258, Cimip5, Pcdha11, Prkag2os1, Fcho2, Rflnb, Creg2, Chmp1b2, Peg10, Srd5a3, Fam228b, Sf3a3, Icam4, Hps1,
Ube2e3, Tspan6, Ykt6, A330023F24Rik, Rps29, Azi2, Ptpn9, Zmym2, G0s2, Trim69, Gulp1, Gata6, Itpk1, Gprasp1, Pcdhga1, Fam171a2, Trp53i11, Zeb2, Neurl1a, Faap20, Eef2kmt, Calb2, Gaa, Thnsl2, Wipf2,
Snhg17, Snrpe, Atad2b, Tafa2, Kank1, Bptf, Nme6, Crbn, Ttll6, 6720483E21Rik, Matr3, Napa, Irf9, Scn8a, Ddx18, Mctp1, Mir762, Adamts2, Insyn2b, Pnisr, Lrrc24, Rnf14, Cuedc2, Selenom, Ext2,
Tgfb1, Cntnap5b, Csnk2a2, Atxn7l1, Mir5132, 4930412C18Rik, Sik2, Ankle1, Dnajb9, Oat, Asf1a, Gimap5, Adrm1, Bicdl2, Ddx46, Grm1, Slc52a3, Tmem14a, Mrps16, Tmed4, Gpr6, Pcdhac1, Limd1, Ctso, Pdlim3,
Tstd3, H13, Ube2l6, Cenpb, Mmgt1, Rps14, Flrt3, Pip5k1c, Ankrd52, P4ha1, Ephb3, Zc3h12b, Plxna1, Sema4g, Ca10, Atcay, Ccny, Mdm2, Dgcr6, Mc3r, Camk2d, Tmem260, Atxn1l
